2 iron, 2 sulfur cluster binding
Candida albicans SC5314, Gene Ontology annotations

Binding to a 2 iron, 2 sulfur (2Fe-2S) cluster; this cluster consists of two iron atoms, with two inorganic sulfur atoms found between the irons and acting as bridging ligands.

Identifier: GO:0051537
Synonyms: 2 Fe 2 S cluster binding; 2 iron, 2 sulphur cluster binding; 2Fe-2S cluster binding; diiron disulfide cluster binding; diiron disulphide cluster binding; iron-sulfur cluster 2Fe-2S binding
Parent terms: is a iron-sulfur cluster binding
Aspect: molecular function
Evidence codes: IBA biological aspect of ancestor; IEA electronic annotation

Genes annotated directly (6):
- BIO2 (biotin synthase): enables, IBA
- GRX3 (monothiol glutaredoxin): enables, IEA; IBA
- ISA1 (Fe-binding Fe/S cluster assembly protein): enables, IEA; IBA
- ISA2 (Isa2p): enables, IBA
- ISU1 (iron-binding protein): enables, IEA; IBA
- YFH1 (ferroxidase): enables, IBA

Genes annotated directly: enables, IEA (8):
- COX15 (Cox15p)
- YAH1 (adrenodoxin)
- CAALFM_CR00430CA (uncharacterized protein)
- CAALFM_C400290CA (uncharacterized protein)
- VIP1
- RIP1 (ubiquinol--cytochrome-c reductase catalytic subunit)
- SDH2 (succinate dehydrogenase iron-sulfur protein subunit)
- HEM15 (ferrochelatase)
